Organism: Homo sapiens
Source: miEAA, TransmiR Transcription factors precursor

microRNAs (475):
hsa-mir-4793, hsa-mir-1231, hsa-mir-99b, hsa-mir-148b, hsa-mir-6825, hsa-mir-2278, hsa-mir-95, hsa-mir-4743, hsa-mir-6777, hsa-mir-6864, hsa-mir-4450, hsa-mir-6865, hsa-mir-5093, hsa-mir-6786, hsa-mir-579, hsa-mir-103a-2, hsa-mir-8055, hsa-mir-663a, hsa-mir-4287, hsa-mir-5197, hsa-mir-602, hsa-mir-653, hsa-mir-3621, hsa-mir-4734, hsa-mir-5088,
hsa-mir-568, hsa-mir-6840, hsa-mir-4448, hsa-mir-7159, hsa-mir-638, hsa-mir-544a, hsa-mir-4477b, hsa-mir-4252, hsa-mir-5702, hsa-mir-7846, hsa-mir-548e, hsa-mir-6506, hsa-mir-4644, hsa-mir-500b, hsa-mir-4435-1, hsa-mir-548h-2, hsa-mir-200c, hsa-mir-6125, hsa-mir-362, hsa-mir-4497, hsa-mir-1914, hsa-mir-4472-2, hsa-mir-338, hsa-mir-550b-1, hsa-mir-3622a,
hsa-mir-7851, hsa-let-7g, hsa-mir-4434, hsa-mir-4308, hsa-mir-6511a-1, hsa-mir-501, hsa-mir-6844, hsa-mir-7849, hsa-mir-27b, hsa-mir-4315-2, hsa-mir-3654, hsa-mir-5571, hsa-mir-12119, hsa-mir-1226, hsa-mir-4485, hsa-mir-6510, hsa-mir-5194, hsa-mir-6508, hsa-mir-3648-2, hsa-mir-6811, hsa-mir-378h, hsa-mir-612, hsa-mir-4690, hsa-mir-3197, hsa-mir-6511a-2,
hsa-mir-6719, hsa-mir-3178, hsa-mir-30d, hsa-mir-1284, hsa-mir-3651, hsa-mir-6748, hsa-mir-2110, hsa-mir-6766, hsa-mir-4667, hsa-mir-578, hsa-mir-6794, hsa-mir-9898, hsa-mir-181a-2, hsa-mir-619, hsa-mir-922, hsa-mir-942, hsa-mir-4696, hsa-mir-203b, hsa-mir-6829, hsa-mir-3173, hsa-mir-607, hsa-mir-96, hsa-mir-5047, hsa-mir-7108, hsa-mir-183,
hsa-mir-4728, hsa-mir-548v, hsa-mir-550b-2, hsa-mir-4437, hsa-mir-6511a-4, hsa-mir-124-3, hsa-mir-6867, hsa-mir-6735, hsa-mir-4729, hsa-mir-6821, hsa-mir-6504, hsa-mir-381, hsa-mir-1245b, hsa-mir-6816, hsa-mir-3921, hsa-mir-3194, hsa-mir-9718, hsa-mir-215, hsa-mir-148a, hsa-mir-3141, hsa-mir-140, hsa-mir-643, hsa-mir-4524a, hsa-mir-4492, hsa-mir-144,
hsa-mir-6863, hsa-mir-648, hsa-mir-6755, hsa-mir-365a, hsa-mir-4686, hsa-mir-571, hsa-mir-3191, hsa-mir-219a-1, hsa-mir-937, hsa-mir-4668, hsa-mir-199a-1, hsa-mir-1910, hsa-mir-451a, hsa-mir-1302-5, hsa-mir-4708, hsa-mir-6726, hsa-mir-885, hsa-mir-1908, hsa-mir-933, hsa-mir-190a, hsa-mir-6762, hsa-mir-6862-1, hsa-mir-548p, hsa-mir-4673, hsa-mir-6772,
hsa-mir-4635, hsa-mir-4540, hsa-mir-4774, hsa-mir-4289, hsa-mir-5187, hsa-mir-489, hsa-mir-1285-1, hsa-mir-3616, hsa-mir-613, hsa-mir-502, hsa-mir-484, hsa-mir-4257, hsa-mir-4642, hsa-mir-500a, hsa-mir-1244-1, hsa-mir-6077, hsa-mir-3936, hsa-mir-3190, hsa-mir-1976, hsa-mir-3935, hsa-mir-626, hsa-mir-4478, hsa-mir-4674, hsa-mir-6734, hsa-mir-548z,
hsa-mir-1208, hsa-mir-6754, hsa-mir-4653, hsa-mir-203a, hsa-mir-4489, hsa-mir-211, hsa-mir-4251, hsa-mir-762, hsa-mir-580, hsa-mir-6746, hsa-mir-1205, hsa-mir-5587, hsa-mir-6776, hsa-mir-4789, hsa-mir-1203, hsa-mir-1288, hsa-mir-3618, hsa-mir-5692b, hsa-mir-4756, hsa-mir-1237, hsa-mir-3064, hsa-mir-4470, hsa-mir-4512, hsa-mir-33a, hsa-mir-6883,
hsa-mir-6716, hsa-mir-6891, hsa-mir-6514, hsa-mir-6778, hsa-mir-1178, hsa-mir-4451, hsa-mir-1245a, hsa-mir-3139, hsa-mir-1249, hsa-mir-181b-1, hsa-mir-4654, hsa-mir-3941, hsa-mir-649, hsa-mir-3134, hsa-mir-320b-1, hsa-mir-4726, hsa-mir-4786, hsa-mir-3622b, hsa-mir-6827, hsa-mir-1290, hsa-mir-6081, hsa-mir-4685, hsa-mir-4256, hsa-mir-1913, hsa-mir-5684,
hsa-mir-6808, hsa-mir-3128, hsa-mir-6773, hsa-mir-660, hsa-mir-145, hsa-mir-4513, hsa-mir-27a, hsa-mir-12136, hsa-mir-548d-1, hsa-mir-4441, hsa-mir-7973-2, hsa-mir-6859-3, hsa-mir-606, hsa-mir-1302-2, hsa-mir-6836, hsa-mir-194-2, hsa-mir-548aw, hsa-mir-6741, hsa-mir-375, hsa-mir-6072, hsa-mir-4511, hsa-mir-4669, hsa-mir-4453, hsa-mir-487b, hsa-mir-6886,
hsa-mir-7161, hsa-mir-6775, hsa-mir-210, hsa-mir-6872, hsa-mir-6814, hsa-mir-454, hsa-mir-6853, hsa-mir-6852, hsa-mir-655, hsa-mir-30b, hsa-mir-4727, hsa-mir-1278, hsa-mir-548aa-2, hsa-mir-6843, hsa-mir-616, hsa-mir-1266, hsa-mir-5188, hsa-mir-1302-10, hsa-mir-6859-4, hsa-mir-3655, hsa-mir-12124, hsa-mir-4258, hsa-mir-3198-2, hsa-mir-614, hsa-mir-4484,
hsa-mir-5698, hsa-mir-6809, hsa-mir-657, hsa-mir-3907, hsa-mir-3657, hsa-mir-6749, hsa-mir-6787, hsa-mir-4803, hsa-mir-3175, hsa-mir-6842, hsa-mir-1302-3, hsa-mir-5091, hsa-mir-4503, hsa-mir-1843, hsa-mir-559, hsa-mir-301a, hsa-mir-1306, hsa-mir-5694, hsa-mir-6861, hsa-mir-6860, hsa-mir-4706, hsa-mir-5009, hsa-mir-4284, hsa-mir-12121, hsa-mir-5001,
hsa-mir-4782, hsa-mir-133a-2, hsa-mir-5094, hsa-mir-1469, hsa-mir-3174, hsa-mir-6750, hsa-mir-3150a, hsa-mir-24-1, hsa-mir-1537, hsa-mir-21, hsa-mir-1252, hsa-mir-6513, hsa-mir-591, hsa-mir-188, hsa-mir-576, hsa-mir-6512, hsa-mir-6847, hsa-mir-4781, hsa-mir-587, hsa-mir-539, hsa-mir-335, hsa-mir-4766, hsa-mir-1185-2, hsa-mir-1236, hsa-mir-3615,
hsa-mir-1224, hsa-mir-339, hsa-mir-11401, hsa-mir-7976, hsa-mir-3662, hsa-mir-608, hsa-mir-181b-2, hsa-mir-6878, hsa-mir-4263, hsa-mir-4436b-1, hsa-mir-550a-2, hsa-mir-6744, hsa-mir-4720, hsa-mir-548c, hsa-mir-4664, hsa-mir-1282, hsa-mir-6859-1, hsa-mir-4498, hsa-mir-3179-2, hsa-mir-6751, hsa-mir-10399, hsa-mir-6818, hsa-mir-639, hsa-mir-5087, hsa-mir-6848,
hsa-mir-3160-1, hsa-mir-4677, hsa-mir-24-2, hsa-mir-621, hsa-mir-6880, hsa-mir-6771, hsa-mir-6730, hsa-mir-7854, hsa-mir-4796, hsa-mir-3164, hsa-mir-486-1, hsa-mir-582, hsa-mir-324, hsa-mir-532, hsa-mir-4505, hsa-mir-6529, hsa-mir-6856, hsa-mir-3680-2, hsa-mir-7-3, hsa-mir-3122, hsa-mir-1185-1, hsa-mir-22, hsa-mir-629, hsa-mir-3193, hsa-mir-3202-2,
hsa-mir-6803, hsa-mir-4802, hsa-mir-6862-2, hsa-mir-5707, hsa-mir-3168, hsa-mir-6791, hsa-mir-759, hsa-mir-23a, hsa-mir-10396a, hsa-mir-139, hsa-mir-3150b, hsa-mir-26b, hsa-mir-499a, hsa-mir-6737, hsa-mir-6753, hsa-mir-4658, hsa-mir-548t, hsa-mir-12118, hsa-mir-4633, hsa-mir-340, hsa-mir-5690, hsa-mir-192, hsa-mir-647, hsa-mir-1287, hsa-mir-6133,
hsa-mir-10525, hsa-mir-33b, hsa-mir-4435-2, hsa-mir-3148, hsa-mir-4519, hsa-mir-595, hsa-mir-889, hsa-mir-4648, hsa-mir-141, hsa-mir-4732, hsa-mir-1-1, hsa-mir-603, hsa-mir-4714, hsa-mir-9902-2, hsa-mir-550a-1, hsa-mir-593, hsa-mir-12117, hsa-mir-3159, hsa-mir-5089, hsa-mir-4328, hsa-mir-194-1, hsa-mir-6756, hsa-mir-6846, hsa-mir-4725, hsa-mir-12115,
hsa-mir-544b, hsa-mir-4761, hsa-mir-4315-1, hsa-mir-661, hsa-mir-4698, hsa-mir-589, hsa-mir-646, hsa-mir-4788, hsa-mir-5003, hsa-mir-3151, hsa-mir-548s, hsa-mir-12122, hsa-mir-770, hsa-mir-6785, hsa-mir-4259, hsa-mir-6815, hsa-mir-3652, hsa-mir-6784, hsa-mir-4530, hsa-mir-4748, hsa-let-7e, hsa-mir-3140, hsa-mir-101-2, hsa-mir-365b, hsa-mir-1250,
hsa-mir-5189, hsa-mir-4678, hsa-mir-8085, hsa-mir-130a, hsa-mir-6505, hsa-mir-4295, hsa-mir-4758, hsa-mir-153-2, hsa-mir-23b, hsa-mir-6893, hsa-mir-3170, hsa-mir-181a-1, hsa-mir-1200, hsa-mir-4504, hsa-mir-6079, hsa-mir-4438, hsa-mir-4506, hsa-mir-1825, hsa-mir-6810, hsa-mir-635, hsa-mir-125a, hsa-mir-6793, hsa-mir-877, hsa-mir-1238, hsa-mir-3196

microRNA set: NR2F2
